mesenteric lymph node (part 2 of 3)
Sus scrofa, TISSUES (Jensen lab), experiments channel; confidence from 1 to 5

Nodes that lie at the root of the mesentery, receiving lymph from parts of the small intestine, cecum, appendix, and large intestine; they comprise three groups: the juxtaintestinal, central superior, and inferior mesenteric lymph nodes.

Identifier: BTO:0000767
Parent terms: is a lymph node; part of mesentery
Aspect: BrendaTissueOBO

Genes annotated directly: confidence 0, Array, continued:
STX18, STX6, STXBP1, STXBP6, SUGP2, SUGT1, SULF2, SULT4A1, SUMF2, SUMO3, SUN1, SUSD1, SUSD4, SUV39H1, SVEP1, SVOP, SWT1, SYBU, SYMPK, SYNC, SYNDIG1, SYNDIG1L, SYNE2, SYNE3, SYNGR3,
SYNRG, SYPL2, SYT13, SYT9, SYTL5, TAB1, TACC3, TACO1, TAF10, TAF11, TAF12, TAF13, TAF1A, TAF1B, TAF1D, TAF3, TAF5, TAF6L, TAF8, TAFA3, TAGAP, TAMALIN, TAMM41, TANC1, TANC2,
TANGO2, TARBP2, TARS1, TAS2R9, TASOR2, TATDN3, TBATA, TBC1D1, TBC1D12, TBC1D14, TBC1D17, TBC1D19, TBC1D20, TBC1D22B, TBC1D30, TBC1D8, TBC1D8B, TBCB, TBCCD1, TBK1, TBX15, TBX18, TBX19, TBX3, TCAIM,
TCAP, TCEAL4, TCEANC2, TCF15, TCF21, TCF23, TCFL5, TCHHL1, TCHP, TCTN3, TDRD1, TEAD3, TEAD4, TEFM, TELO2, TENM3, TESK2, TEX2, TEX30, TEX9, TFCP2L1, TFE3, TFEB, TFF2, TFPI,
TFPI2, TFPT, THAP4, THAP5, THAP6, THAP7, THAP9, THBD, THBS2, THNSL1, THRB, THTPA, THYN1, TICRR, TIGAR, TIMELESS, TIMM10B, TIMM22, TIMM29, TIMM8B, TIMP1, TIPE2, TIPE3, TJP2, TKT,
TKTL2, TLCD1, TLCD3A, TLCD3B, TLDC2, TLE3, TLK2, TLL1, TLL2, TLN2, TLNRD1, TM4SF1, TM4SF18, TM6SF1, TMA16, TMBIM1, TMC7, TMCC2, TMED3, TMEM101, TMEM106A, TMEM109, TMEM114, TMEM115, TMEM116,
TMEM126B, TMEM127, TMEM129, TMEM139, TMEM140, TMEM150C, TMEM151A, TMEM151B, TMEM158, TMEM160, TMEM181, TMEM184A, TMEM184B, TMEM185A, TMEM201, TMEM203, TMEM204, TMEM213, TMEM222, TMEM234, TMEM237, TMEM239, TMEM242, TMEM255B, TMEM26,
TMEM273, TMEM42, TMEM43, TMEM45B, TMEM51, TMEM62, TMEM63A, TMLHE, TMUB2, TNF, TNFRSF12A, TNFRSF17, TNFRSF19, TNFRSF1A, TNFRSF4, TNFRSF9, TNFSF12, TNFSF13B, TNFSF15, TNK2, TNNI1, TNNT2, TNRC18, TOM1L1, TOMM20L,
TOMM40, TOP3B, TOPORS, TOR1AIP2, TOR2A, TOR4A, TOX3, TP53I13, TPK1, TPRA1, TPRG1L, TPST2, TPT1, TRABD, TRAF2, TRAF3IP2, TRAF7, TRAIP, TRAP1, TRAPPC12, TRAPPC13, TRAPPC14, TRAPPC2B, TRBV19, TRDN,
TREM1, TRHDE, TRIB1, TRIM13, TRIM15, TRIM21, TRIM25, TRIM35, TRIM4, TRIM41, TRIM59, TRIM62, TRIM65, TRIM66, TRIM68, TRIO, TRIP4, TRMO, TRMT11, TRMT1L, TRMT2B, TRMT9B, TRPC3, TRPC4, TRPM6,
TRUB2, TSC2, TSEN2, TSFM, TSHZ1, TSPAN11, TSPAN12, TSPAN33, TSPAN5, TSPAN7, TSPAN9, TSPO, TSPO2, TSR2, TSR3, TSSK4, TSTD2, TSTD3, TTBK2, TTC21B, TTC22, TTC23, TTC24, TTC39A, TTC39B,
TTC4, TTC5, TTC7A, TTC9, TTC9B, TTF1, TTI2, TTL, TTLL12, TTLL3, TTPAL, TTR, TUB, TUBA8, TUBB2B, TUBE1, TUBGCP2, TUBGCP3, TUBGCP4, TUBGCP5, TUBGCP6, TUFM, TUSC1, TXLNB, TXN2,
TXNDC17, TXNL4A, TXNRD3, TYW1, TYW3, TYW5, UACA, UAP1, UBA7, UBAC2, UBALD1, UBASH3A, UBE2B, UBE2C, UBE2D4, UBE2G2, UBE2L6, UBE2T, UBE2V1, UBN1, UBOX5, UBR7, UBTD1, UBXN2A, UBXN8,
UCK1, UCP3, UGGT2, UGT1A6, ULK2, UNC13D, UNC50, UNC5D, UNC80, UNG, UNKL, UPB1, UPK2, UPP1, UPTI, URB2, URM1, UROD, USB1, USF2, USP11, USP18, USP19, USP21, USP28,
USP35, USP36, USP44, USP47, USP5, USP6NL, UTF1, UTP14A, UTP15, UTP18, UTP25, UTP6, UTS2, UXT, VAMP3, VANGL1, VANGL2, VAT1L, VAV2, VCAN, VCF1, VDR, VEGFC, VENTX, VGLL4,
VIL1, VIPAS39, VIPR1, VIPR2, VLDLR, VPS11, VPS16, VPS26C, VPS37D, VPS4A, VPS52, VRK3, VSTM1, VSTM2A, VTI1B, VWA2, VWF, WASHC1, WDHD1, WDR25, WDR3, WDR31, WDR33, WDR35, WDR36,
WDR37, WDR38, WDR46, WDR6, WDR62, WDR77, WDR91, WEE2, WFDC3, WFDC5, WHAMM, WIPI2, WLS, WNK2, WNK3, WNT1, WNT4, WNT5B, WNT7A, WNT9B, WRAP53, WRAP73, WRNIP1, WT1, WWC1,
XCR1, XIRP2, XKR4, XKRX, XPA, XPNPEP3, XPO4, XRCC1, XRCC2, XRCC3, XRCC6, XRRA1, YAP1, YBX2, YEATS4, YKT6, YTHDC2, ZAN, ZBTB16, ZBTB18, ZBTB2, ZBTB24, ZBTB26, ZBTB37, ZBTB7B,
ZC2HC1A, ZC3H12B, ZC3H12C, ZC3H4, ZC3H6, ZC3HC1, ZCCHC14, ZCCHC8, ZCRB1, ZDHHC15, ZDHHC18, ZDHHC2, ZDHHC23, ZDHHC7, ZEB1, ZER1, ZFP1, ZFP69B, ZFP92, ZFYVE26, ZFYVE27, ZFYVE9, ZGRF1, ZKSCAN4, ZMAT3,
ZMAT5, ZMIZ2, ZMYM5, ZNF143, ZNF174, ZNF175, ZNF18, ZNF182, ZNF184, ZNF2, ZNF202, ZNF215, ZNF23, ZNF235, ZNF239, ZNF26, ZNF268, ZNF276, ZNF277, ZNF283, ZNF287, ZNF335, ZNF34, ZNF346, ZNF354B,
ZNF365, ZNF366, ZNF395, ZNF410, ZNF423, ZNF436, ZNF438, ZNF449, ZNF45, ZNF451, ZNF462, ZNF467, ZNF48, ZNF484, ZNF516, ZNF518B, ZNF536, ZNF541, ZNF572, ZNF582, ZNF583, ZNF606, ZNF613, ZNF624, ZNF629,
ZNF641, ZNF648, ZNF655, ZNF662, ZNF671, ZNF674, ZNF684, ZNF687, ZNF689, ZNF697, ZNF7, ZNF703, ZNF711, ZNF740, ZNF76, ZNF787, ZNF79, ZNF792, ZNF81, ZNF839, ZNG1, ZNHIT6, ZRANB3, ZSCAN12, ZSWIM8,
ZW10

Genes annotated directly: confidence 1, Array (4016):
TGDS, ZDHHC9, C1orf112, PTPN4, E2F4, PDCD5, POLI, PPP2R2A, NME4, NPTN, TPX2, TMEM209, AOC1, MYO1E, MPPED2, GLIS2, KLHL42, OLFML3, MTM1, ACKR5, LGALSL, BARD1, AARS1, DTD1, PSMD8,
XPOT, UBE3C, DENND4C, LOC100513889, FKBP4, OPA1, PLCG1, K7GSB8_PIG, GTF2H3, EIF5B, RRM2, WDR55, STK3, F1S0K0_PIG, PCF11, WFDC2, UBA6, RAMP2, ARAP2, LOC100514282, OTUD6B, ADD1, ITPK1, NIPSNAP3A, ALG13,
PIKFYVE, SYN2, MMP16, DCHS1, ATXN7L1, NAV1, GALNT7, ZFYVE21, MAPKAPK3, GJA1, TXNDC11, SNX29, MIR210, PPP1R16B, GALR3, SLC35G1, EPHA7, QTMAN, ssc-miR-92a, IDO1, MTF2, AGAP2, FZD5, ENTPD7, ERMP1,
EHMT2, TBC1D22A, CITED2, APMAP, DCAF6, C20orf194, ANKRD52, FOXQ1, RCBTB1, COX4I1, BLOC1S2, CD40, ATG13, ZNF142, ABHD12, ARFIP1, CRYBG1, ANKLE2, UBTF, SYNGAP1, MRTFB, MYLIP, CCL5, ORC3, SIT1,
NUP188, RPL24, CFP, LOC100736566, EMSY, ACTN1, PCOLCE, RGMA, EXOG, LOC100524144, SRRT, EBAG9, PTPRJ, SLC61A1, TSPAN14, ADAP2, TRAF5, ACO1, PIGP, TEX10, A0A287BGX5_PIG, ROMO1, SEM1, SRCAP, CYP3A22,
PRDM4, CDAN1, RIC8B, OSGEPL1, MYH1, GPC6, TPPP, ZNF329, MOV10, CD5L, INPP5B, SNX14, UTP11, ZNF831, STAM2, VPS33A, EPHA4, PLIN1, NABP2, TFRC, NKG7, STRADB, BTBD7, KDM5C, PAF1,
SUCLG2, HMOX1, MKKS, THAP11, RRBP1, P2RY12, RB1, ELP3, LRCH2, POPDC3, LRRK2, SEC24B, GMNN, AHCYL1, IL33, EAPP, SP110, ORC1, CHORDC1, MYC, LPP, TXNRD2, ZRANB1, WSB2, PHETA2,
SCRN3, VARS2, STOX2, VMA12, IL4R, PELI2, LOC102164547, RASIP1, WWTR1, GLYR1, SNX25, SCARB1, PLEKHA2, NFKBIZ, OXA1L, DXO, SSR1, FLRT2, ARF5, CREB3L2, PIGT, SAP30L, ILK, ASAH1, SMARCB1,
VRK2, SEMA3A, ZFAND3, SMAP1, PIH1D1, MDM4, ANXA4, TXNDC5, SARM1, VAMP4, RAB27A, TAF4B, JARID2, SPHK1, STEAP3, EIF1B, MBTPS2, ADAR, EED, SLAIN1, RBBP5, SNRNP200, PLPP4, C12orf29, TBXAS1,
CKAP2, LRCH3, DNAJC7, DCTD, LOC100152566, PECAM1, MORF4L2, KDM4C, CMKLR1, KIT, GLIPR1, CASK, LY75, LRPPRC, ATP1A4, PLAGL1, PPP1R12B, SNX17, RCBTB2, RBM14, ICE1, MAOA, CCR7, SNTB1, MINDY3,
RRAGC, SMU1, TNKS, ERCC8, VPS8, ETFRF1, GGTA1, RRP1B, ATP5PO, GLMN, KDR, SF3B6, ATG3, ZYG11B, ZRANB2, CHMP4A, PABPC4, CDKL5, LAMA3, PANK4, FCMR, TTYH2, GLYCTK, SCFD1, MIR182,
FLT1, NFKB1, NOP53, KCTD9, SCAF4, RTF1, INTS8, RPA3, APPBP2, POLR1D, TPM1, CDC42BPA, POLR3K, SERPINH1, CMAS, RORA, LOC100512210, MCFD2, CPPED1, NIPSNAP1, LRBA, NCS1, GNL3, PCYT1A, HELB,
NOL11, UBE4B, IGSF3, PDE1C, MCOLN2, SLC38A6, KHDRBS3, PPTC7, CEP20, ATP23, PAPPA, HIBCH, RPL3, TUT7, NICN1, SHISA5, SCAI, BASP1, BAG3, NIN, PRMT2, SLC49A4, AP3S2, MTSS1, PAN2,
CAMK2D, ANAPC7, NUP98, SAP130, KDM1A, MIR1343, STARD3, RBM8A, IRAK2, TGFB2, CCDC90B, SF3B4, SFT2D1, EHHADH, IFT88, PEX1, HMGXB4, EGFL8, UBASH3B, PCP4L1, CMTR1, DNMBP, SBDS, CTDSPL, FAM13A,
CHURC1, ZNF318, TMA7, DDX60, ARPC5L, DLG5, DYNC2H1, DIP2B, C1orf198, LRIG1, SNRPA1, ANAPC13, ECH1, TRIM27, AIF1, NCOA4, DMTF1, GOLM1, UBR2, NCBP3, SPNS2, RIT1, RETREG1, HEXD, LTA,
CLN5, PARN, SOX17, RAP2C, ZWILCH, PCSK7, NRBF2, ZSWIM6, MNAT1, COMMD4, ZNF706, ARHGEF2, EHD1, ALMS1, ASH1L, EEF1D, RFTN1, DDX54, CAB39, SORL1, MTCH1, CCT3, MSL2, RFC1, MORC2,
CIB1, WDR70, ACTL6A, ATP1B3, PRKD1, SMIM15, ATRAID, PLPP5, BABAM2, XPO7, FAM120A, AVEN, CCRL2, NRBP1, LIN54, ALOX5, NDUFA12, SYAP1, PDK3, RBM5, CDK20, CDK8, LSM2, ENTPD1, BTAF1,
RSPRY1, MAVS, ANAPC4, GORAB, ZSCAN29, SUSD3, ZCCHC17, AAGAB, ZDHHC20, PPP2CB, OSTM1, SCARA3, F1RJS7_PIG, ssc-miR-769-3p, CSTF1, POLR3D, MIR105-1, SERAC1, MARCKS, TMBIM4, CACNG4, DGKQ, AGPAT3, ATIC, PPP2R5A,
SLC7A8, TAL1, TTC33, AMMECR1, GPER1, ZBTB7A, MTMR7, PTPN22, IL17B, ISG12(A), EIF2S1, MAP4K4, RNASEH2B, LOC100153205, GCC2, ABCA9, KIAA1549, CDH11, ANXA7, DDX1, BDH2, SIPA1L1, MSH2, ZNF512, MTHFD1,
PGM2L1, VRK1, CALD1, ARGLU1, IAH1, PRRT3, TFIP11, TDP2, IER3IP1, TBC1D15, MEA1, LSM3, RETREG2, BIN2, DENND6A, MXD1, SHANK1, NRIP1, LANCL2, ARID4A, GTF2IRD1, ADGRG5, PEPD, TMEM170A, GUCA2B,
PCDH19, NPEPL1, NCL, POLR3A, OBSL1, SUSD6, MBD2, ANXA6, RPS6KA1, DCAF13, PLEKHB2, CDK18, INO80, GRK5, USP37, XK, PLAA, FBXO30, FICD, COPS4, CLUH, ZNF384, MGP, MASTL, GPR52,
PIGB, GTF3C5, SUDS3, EIF3J, ANKRD9, TRAF3IP3, LOC100515534, PLA1A, TRIM33, ERI3, RPL32, NARS2, AP5Z1, MYOF, NFX1, MAD2L1, CCDC88C, INPP5K, CLDN1, RABIF, POU2AF1, PACSIN2, ASAP1, COL14A1, AHR,
A0A5G2QDW9_PIG, MTO1, LUC7L, CLIC4, BGN, LMBR1, TTC9C, SH2D3C, UTP3, KIF20B, USP10, TNFAIP3, MFNG, WNT10B, UFC1, GTF2B, TRMT10B, OSTC, PLEKHO1, DPAGT1, ZFP30, XPR1, NR2C1, TCF4, UPF2,
TAGLN, FAM13C, AFF2, RAB3GAP1, NOP10, ARHGEF9, VAPA, BLTP1, POM121C, RTL1, MIR133B, RPS8, HDAC2, ZNF862, RASGRP3, IDH3B, NUB1, HHIP, TEX261, ADPGK, ATL3, MCMBP, NREP, CD9, STX2,
MRPL52, ING2, MAGED1, TLE4, BROX, ASB3, TMEM67, YPEL1, STAB2, MLLT3, ACTR8, C2, CCDC43, LOC100511937, SERINC3, TSC22D2, THSD7A, DARS1, USP45, SYNPO2, RAB15, MOSPD2, GLB1L, AHCY, MARCHF5,
ETFDH, BMP4, SND1, FBXO32, PAFAH2, MTFR1L, PRMT5, PATZ1, RGS16, PRELP, ADNP2, DPP4, SLC35B4, SIKE1, LOC100152824, CCDC127, SFMBT2, ANKRD60, TEAD1, C6orf89, RAB3D, PSMD10, RAB11A, UBE2H, GAS2L3,
VSTM4, DYNC1LI2, PSMC5, TUBB1, CCNT1, AFG1L, CCNL2, ATXN1L, SELENON, TYSND1, CIC, GOLGA4, SMPDL3A, NAV3, COQ10B, PRPF6, SEC23B, DCUN1D5, ZBTB6, USP22, SLC16A1, PLXNA1, ANKRD34C, GRIPAP1, CD8A,
SEMA4D, BRIX1, PRKAG1, LMO4-2, CCDC69, TBCD, NOTCH4, NCAPG, CCDC97, TTC39C, RPS23, SPECC1L, DYNLL1, NT5C, PEAK1, LRRCC1, FAM168A, FXYD5, RAP1GAP2, CHI3L1, PYROXD1, FBXL19, HSD17B10, RNF114, SCAF11,
LOC100157955, NPPC, REPS1, SLC29A3, F1S6W1_PIG, SARAF, ARHGEF12, PAEP, RIC1, UBA5, SRP9, GUCY1B1, RBM10, UBFD1, IGFBP7, PIGO, MIEN1, GOLIM4, ZMYND11, RAB29, ASF1B, CALCRL, EXOC5, CXCR5, GCN1,
JMY, SLA-DMB, CLCN3, MPC2, GLUL, ODR4, PSMA3, CD59, RBM47, POSTN, MANBAL, DUSP1, ITGA2, SYCE2, PDS5B, HERC6, FBXO42, PLPBP, TMEM229B, PAPOLG, CHMP2B, THOC1, ABCG2A, RXRB, RABEP1,
RETREG3, JPT2, PALS2, PSMD7, NKAPD1, PLXNA4, LOC100156062, ETS2, MTA3, BNIP2, FLNB, RNF103, NGEF, SMYD2, MSL1, YWHAG, HIVEP1, WASF2, DDX55, TRAK1, CMTM7, LIMA1, YBX1, CSMD1, LOC100738642,
SHC1, APOD, TNFAIP8, GPATCH2, FCF1, CNNM3, ZC3H14, F1SDC8_PIG, INTS9, ABCB10, GTF3C6, CREBBP, HSPH1, TATDN1, ZFYVE1, PLXND1, TEX264, ITGA9, OSBPL1A, CCT7, RPL21, TLR9, F1RYH2_PIG, RNF121, ABHD13,
PSMD3, KAT2A, MIR7-2, UBE2Q1, PARK7, TMEM254, SMARCC2, POLR2B, LOC100523244, UPRT, L2HGDH, TRUB1, VAC14, PITPNM2, RNASE1, IFT52, IGF1R, QRICH1, C5orf24, KCTD20, TRMT13, EIF1AD, AKT3, OBI1, SFRP1,
KITLG, SETDB1, LOC100626604, ANGEL1, CORO1C, RPP38, TAPT1, DLL1, BCR, AUH, FBXO3, CCN1, VMP1, MAGI3, ABCC9, EVL, ENSA, BCL2L1, DHRS3, ASB13, PRDX3, MIR192, MBTPS1, RMI2, TBCE,
MIF4GD, HINT1, EPHA5, APCDD1L, FYRD1, TG, N4BP2, KPNA3, STYX, RBBP6, PFKFB3, ST6GALNAC4, CHMP2A, ORMDL3, MYBL2, COL18A1, NFATC2, GSPT1, SMARCD2, PGAM2, UQCC2, SMG7, SNX3, ORMDL1, CALCOCO1,
POLR3C, LOC110255326, TADA2B, UBR1, SKIC8, ZNF326, MADD, ZNF134, GPR82, GAMT, PLAC8, SEC63, IRS1, ANLN, CEP164, TOX, AATF, GOLM2, HEXIM2, PIK3IP1, A0A5G2QED1_PIG, RBKS, PIP5KL1, TRAPPC9, LOC100515837,
CCL4, MAPK14, FUNDC1, IKBKB, RFC2, ALS2, ZNF618, MRPL39, HADHA, RAP1GDS1, THSD4, PDLIM5, PHRF1, SLC44A1, RHOT1, SDC2, POLR3F, ZCCHC2, STOM, ADK, LPGAT1, CTIF, RARS2, NUDT7, CYP4V2,
GAB1, TSPYL1, TRAM2, ADGRL1, REXO5, LARP4B, CNDP2, COX5B, CEP57, DNAJC1, BYSL, USO1, NEDD1, MPPE1, PANK3, PAX2, RNF111, BRICD5, CDK14, ZFAND2B, CAMK2G, PPP2R1A, MMUT, GNG10, MIR574,
STAU1, INTS6, BICC1, PPP1R15A, ME2, ABCC1, CHSY1, MED7, TNFSF11, DPYD, TRIT1, PRKAA1, CWF19L2, FSCN1, SNX10, DPCD, CWC22, TRIM44, LOC102159861, FBXW11, UBXN7, OR4K2, DCN, LCAT, TMCC3,
FRMD6, BCL6, SYNE1, ACADVL, TPP2, GAP43, UIMC1, DGKA, ST8SIA1, MGAT5, INTS14, EIF1, TGFBR3, BNIP3, SLC6A17, DDX28, MFSD6, FOXO4, DNAJB9, SLC2A4, LOC102158693, VPS26A, SSBP1, TBC1D10A, LOC102161654,
DISP1, ADO, CYTH2, MIR95, ITGB1BP1, HGSNAT, STAT4, I3LLG5_PIG, SMARCAL1, TRIM26, KBTBD8, HEATR1, UBE3B, LSM6, EFL1, SNX13, NIFK, EXO1, SESN1, ACACA, MYD88, ZBTB7C, GP2, RGS10, CUL5,
LZTS1, MAP2K5, FAM3C, ACTC1, TTC28, ATP6V0D1, SLC30A5, ADAM10, CPEB3, CYP2A19, TJP1, HIC2, FEZ2, PLSCR4, ASB1, SPATS2, ANK2, ASTE1, MAP1LC3B, F1S7L1_PIG, BCOR, AMOT, CDCA7, HMG20A, CREM,
POLDIP3, SLC35F2, PSEN1, MIR320, DNMT3B, OGDH, LOC100622780, SEC22A, GLT8D1, ACAA2, MIEF1, ZKSCAN1, DHX32, WHR1, MIR181B-2, MINPP1, LOC100623255, ACTN4, KALRN, FAM120B, ARFGEF1, FNDC3A, ADRA2A, CENPA, POFUT4,
PIM1, DAAM2, PEX19, SOCS5, SLC39A7, ACAT1, ZMIZ1, ARHGAP30, ACIN1, SCART1, COL5A1, CPED1, PPP1R8, SLC25A38, COG5, ALDH18A1, SLC4A7, BRCA1, CDC42SE1, FH, TBCK, TTC7B, PRRT1, FHOD3, FOXP4,
RPL38, DNAJC13, PLP2, DPP7, A0A287B6B5_PIG, COX15, NEK7, C14H12orf43, OTUD4, ADGRA2, CXCR4, CEBPG, SLC22A17, WDR7, REXO2, COPS8, HRH4, RBM38, DDX42, SCAMP3, EGLN1, ZNF518A, NFYB, SOAT1, BSDC1,
PANK1, SLC50A1, SSR3, INVS, HECTD1, PLCG2, NUP205, PSME4, LRRFIP1, SLC25A29, RILPL1, TRADD, SLCO5A1, GRB2, DOP1A, CAB39L, MOSPD1, RASA2, EXOC7, PARP12, HECTD3, NAA10, DMXL2, PRR30, GGA3,
PUS7L, ACVR1B, TNRC6B, AGO2, LOC100513362, CRHR1, NSL1, VHL, PPIL4, TMEM231, MIR195, MYB, PTPRK, ANO6, AHCYL2, NRP1, NCF1, TBC1D31, WDR87, CTNNBL1, SPAST, LSM14A, NUS1, FAM8A1, SEC23A,
TTC27, CPEB4, RANBP3, FAM185A, SUPT3H, BMPR2, SPOCK2, ITGA3, MBP, RLF, CAPN7, NBL1, S1PR3, LOC110259080, DOK1, VPS36, FGD1, LIMD1, PUM3, CD200R1, TMEM243, NXN, CDKN2AIP, TLR10, CLNS1A,
UBALD2, EDC3, SLC12A6, AIFM2, NOVA1, NRSN2, ABCF3, SLC25A24, MDN1, ANG, TERF2, NAA60, EIF2AK2, ZBTB47, STIM2, GLCE, DNM3, PARP11, ATE1, CSNK1G1, CARF, ARL8B, ITGA6, LMBRD1, ENTPD6,
MANEA, ANKRD49, LOC100737768, C12H17orf75, CDKN2C, MIA3, MIR342, SETDB2, TDRD3, RNF135, BMPR1A, MED12, INSIG1, PRPF4, GATA3, PHB1, CHRDL1, TRAPPC8, PRDM1, F1RNZ2_PIG, TIMCC, MAPKBP1, CCDC82, METTL16, ZBTB43,
XRN2, ABCA1, GTPBP4, TENT5C, CYSLTR1, SLC35B3, PTAR1, DNTTIP2, VEZT, SKP2, INTS3, TTC3, LOC100522225, CNOT4, FAM135A, BTBD9, TMEM255A, FAF1, ORAI3, DGCR8, RPS2, RSL1D1, DCUN1D3, NTRK2, ADIPOR2,
CNIH1, CCNY, ITPR3, C1QL4, PRIM2, TINF2, PYGO1, UQCRC1, SLC26A6, GREM1, SDAD1, GP1BB, DENND4A, MMS19, HNF4A, MSI2, PRMT1, MED1, GGNBP2, GLIS3, HYI, DNAJC8, COL2A1, VPS13B, CNN3,
TWSG1, PPARGC1A, HDGF, DAG1, CD68, ARIH2, PCCB, PLA2R1, HSF4, OSTF1, CCNC, BCAT1, SBNO2, FDFT1, MID1, DYRK2, RNF150, NMD3, SULF1, LOC100524431, ZXDC, GEMIN5, OGFRL1, TRAFD1, CYGB,
ABCB8, A0A287B8J8_PIG, SPARCL1, PRKAB2, GPR137B, STRBP, PPIL2, ZDHHC16, RAD51AP1, LOC110257159, GPX4, DGKH, ZBTB41, MAZ, ATF6, MAT2B, IGF2R, CGRRF1, ssc-miR-30a-5p, IBTK, KREMEN1, EIF3A, ATF2, ZNF565, DLG1,
FBXO11, RAPH1, INTS13, MICAL3, IFT46, INPP5F, TMEM41B, CHPT1, PRR13, TMEM167B, RIPOR2, LOC100519177, TCAF1, LTBP2, PIP5K1A, B3GALNT2, KAT6A, NHERF1, APOBEC3B, SRSF6, LRRK1, GYS1, NRROS, DLST, IMP4,
DNASE1L3, ALG8, POLR1H, UBP1, ZNF830, DAPP1, RAC2, DNAJC9, ZC3H12D, CWC25, SSH1, PHLDA1, TMEM263, ADCYAP1R1, SLTM, XBP1, DIAPH3, RAB7A, MXI1, CCNDBP1, GSKIP, HYCC2, LOC100624329, OAF, RFX1,
RPRD2, RGS5, ABR, NTN1, CNRIP1, RNF125, CCL24, ZNF507, PI4KB, SNRPA, BCLAF3, GYPC, NBEAL2, SPAG1, C2orf76, SEMA5A, CLPX, ZAP70, TERF2IP, STK10, CYC1, SMARCC1, GZMB, OSBPL3, RAB4A,
CRKL, MKNK1, CCN2, THOC7, VASH1, ENTPD4, BRPF1, MCM3AP, AHCTF1, NCOA5, AURKB, SIGIRR, SPI1, SLC7A9, PREPL, PSME2, MSMO1, TESK1, RAB31, DHDDS, LZIC, RHOF, VSIR, ZNRF3, SP2,
LRRN4, ACTR3B, NTRK3, UQCR10, ATP5PB, PDPK1, FBXO28, HLTF, EPC1, NCK2, TTI1, RCL1, RBM27, MAP2K4, SIDT2, CRYZL1, PPP6R1, ATG5, TEK, DOCK7, RTTN, SDC3, SS18, SEC11A, PRELID3B,
PEBP1, MYNN, CXCL16, PRUNE2, GPRIN1, ELN, HYCC1, FCAMR, TRMT112, EIF2B5, FAM76B, RBBP7, UFL1, GRAMD1B, CLPB, APBB2, ATOSA, ATAD2, VDAC2, UNC119, TRAF4, SLA, EBNA1BP2, PBXIP1, LNPEP,
KAT14, RNF217, MAK16, ZFP64, DNAJB2, AAK1, ALKBH5, CLEC12A, CLEC2B, MEF2A, METTL4, CLASP2, DCAF17, ANP32E, GRAP2, TMEM268, ANKRD50, MPZL1, LHB-2, MTSS2, DRAXIN, LRRC47, ITGA8, DHX29, AZI2,
MCM4, RALB, KIF13B, THEMIS2, NUDCD1, SUOX, INTS12, NOL3, ETV3, RAB22A, PREX1, UGGT1, DUSP5, SNAPC3, GUF1, ITSN1, STAT5B, GBF1, DIP2C, ZSCAN26, ULK1, SLC9A8, SEPTIN11, TSPYL2, RET,
LRR1, SNW1, SPOP, NXPE3, ASXL2, RBM12B, AGL, EXOSC10, LOC100158069, THAP12, MIRLET7A-1, NDUFS4, SSH3, MYADM, PSMC1, CDKN2A, MMS22L, SIRT1, ESCO1, LOC100154179, ST6GALNAC2, PCSK5, ERI2, JTB, CDC26,
MAPKAPK2, LSM1, TMEM68, NEDD4, HSF2, RBM26, SGK1, CACNG8, ATP1B1, DGCR2, RAD18, PTTG1IP, CITED1, CNTF, LAS1L, MLXIP, TXK, COG4, GORASP1, CDK12, GOLGA1, DCAF11, B4GAT1, ADH5, LPIN1,
ADGRG6, PMPCB, SMC1A, SH3BGRL2, ZGPAT, DDHD2, LAMTOR4, NTAN1, FBH1, ATL2, TMTC1, FMR1, ERO1B, ND6, MIR370, CD3G, MYEF2, RBCK1, LIX1L, ATRNL1, ERP29, AHNAK2, NHEJ1, EZH1, BHLHE40,
SLC33A2, TOX4, RERE, CD83, NDRG1, KIFAP3, LAMTOR3, SH3BGRL, PAK1, TMOD3, PLA2G7, EOGT, MTHFD2L, VTI1A, PREB, MOSPD3, TP53RK, PITPNB, AQP3, MPDU1, CIAO2B, IARS1, IRF3, FAM171B, LOC100523310,
EML4, AURKA, CCDC88A, RPL39, TWF2, LRCH1, NCEH1, OTULIN, MYO9A, RIOK3, HIGD2A, COA4, KCTD3, FBXO33, VPS39, CDK7, RPS6KA3, WDR11, NHERF2, LOC110258620, OTULINL, ASH2L, UBTD2, ARHGAP32, ATF7,
SPG7, GTPBP2, TMEM175, IDH3A, CASP3, HCCS, CMPK1, SLIRP, PYURF, IFNAR2, TOMM34, RAPGEF2, NDUFS2, GFPT1, CD180, UGDH, LAMA2-2, NCAPG2, HEATR5B, CABIN1, RANBP17, MFSD8, MED15, C9orf72, DNAJA1,
RMP64, UHRF2, COPZ2, BFAR, VASH2, WDFY3, RBM19, EEF2, WDR4, IGFBP4, I3L7K4_PIG, DYRK3, NUP155, ADGRE4, ABTB3, GRAMD1A, STARD7, KANSL1, EPC2, DERL1, ELF2, CNOT11, DCTN1, MTREX, PDE3A,
TIPARP, SRBD1, DIXDC1, TMEM144, PRIMA1, KDM3A, SUCLA2, FRS2, DDX10, RUNX3, SNRNP48, SETD3, ZFC3H1, TPCN1, UNC45B, ING3, PRKAR2B, MIR874, ZCCHC4, HSD11B1, POP7, MPHOSPH8, HSDL2, VEGFA, SP4,
ABHD3, SECISBP2, GNPTG, GPR180, UROS, AFG2A, COMMD1, NUP54, SLC30A1, MED17, EXTL3, ARID4B, VPS28, PJA2, SCAPER, GRIA3, TSC1, RRAS, A0A5G2QG23_PIG, ZCCHC24, SEC62, MAPK1IP1L, SBF1, F8A1, PTPRE,
LEMD3, AGO1, PLEKHM3, NKD1, MANF, ABCA6, VPS72, CAMKK2, TXNL1, GIGYF2, RNF224, SOD2, MFGE8, XPNPEP1, ARMCX3, PSMC6, SLC25A4, P2RY13, MX1, VCPIP1, SCLY, PCIF1, MCCC2, OFD1, APOA4,
ATP6V0A2, HEXA, CALU, SUPV3L1, TRIM24, SLC41A2, NR1D2, USP40, ANKRD28, ATP6AP2, DMXL1, IPO13, SDE2, AICDA, ENPP4, S100A11, PAFAH1B1, MRPL1, UBE2N, FUCA2, KCNC3, SLU7, LRIG2, PPIB, TSEN15,
SCML4, CDC42EP3, NCBP2, WAPL, TET1, CTSA, MYL9, MAD2L1BP, CD40LG, EIF4A3, DCAF1, RFK, KAT6B, TTLL10, ARHGAP45, GSK3A, DNAJC2, NKRF, ALDH9A1, LOC100621521, CD44, CAPRIN1, CASP10, BUB1B, NIPAL1,
SKA2, SPCS3, CPD, IL7R, NCOR2, TMEM191C, SDCCAG8, PRKCE, SYT12, SLC8A1, RASGEF1A, CCDC39, PHLPP1, PARP2, TMEM248, ALPK1, TMEM183A, ARPIN, MAP3K12, SMNDC1, OXR1, XYLT1, DPP9, CSDC2, PAG1,
PLCB4, KIF1B, PCDH7, CCT5, IRAK4, NPC2, MIR338, SLC17A5, PRNP, AAMP, MIR107, POLR2M, ENPP1, TXNRD1, EIF3E, LTA4H, PRR14L, TAF4, FAM114A2, PCBD1, LDLRAP1, HM13, ERCC6L2, TMEM214, NAA15,
PTGES2, RASSF4, TRIM47, LDB2, HAUS6, LRRC8B, RFC4, MRPL20, RBM18, ZBTB10, ATP6V1B2, VMA21, ERGIC1, MORC3, IQCE, C1GALT1, LRP6, ETFB, FMOD, TCF7L2, IL17RA, COL22A1, GABBR1, TARBP1, SLC25A40,
MLF2, DTX3L, SNRNP40, TMUB1, TPM2, CKB, INPPL1, CD247, FIP1L1, PCM1, TAF15, GPAM, SLC16A7, CCM2, ssc-miR-365-3p, WDR48, ZZZ3, LOC100521562, HS6ST2, SLC10A7, LOC100154182, TMEM245, ACSL1, CAND1, ST7L,
OIP5, FBXO7, MPHOSPH9, PUS10, LOC110258642, ZFHX3, RHBDD2, RPS25, SGCD, FGD6, ADGB, COX7A2, AKAP7, CDC5L, SLC25A1, DES, IFI44, SLC25A44, FPGS, SRGAP2, UBE3A, ANAPC2, SLAMF7, FAM20B, LOC100620521,
ZMYM4, STK35, UBQLN4, CCR9, GK5, VPS13A, COX6B1, CHST3, SEPTIN5, SPTLC1, POC1B, ORMDL2, FCHO2, WDR12, ARID1B, RUVBL1, LOC100157018, ADSS2, CAMK1D, SOCS4, RMDN1, MRPL45, SACK1A, KTI12, IRF2,
SLC25A53, TCP11L2, RPLP1, INTS6L, PRKD2, PACS1, UMPS, FGFR1OP2, F8, SKIC2, HDAC7, RNF41, SMTN, STIP1, DERL3, LIAS, RGS4, LONP2, RABGEF1, DESI1, SCMH1, UBE2Z, CCDC80, SCAMP2, BRI3BP,
NEMF, FBXO9, CETN2, ZHX1, I3LKY7_PIG, NAA30, TCTN1, VPS13D, NELFE, MYSM1, SLC7A7, ASXL1, MEGF6, PPP1R9A, RAD54B, AREL1, CHD1L, ENOPH1, VPS35L, SLC4A4, NCKAP1, LUZP1, MIF, C18orf25, RTCB,
CSTF2T, METAP1, NUDT21, AGA, MAPK6, LZTFL1, ITPRIP, DNAJB11, ARHGAP17, DNAAF2, RCOR3, LOC100737265, GTF2E2, TPST1, CRTC2, MBIP, KDM7A, RNGTT, TADA1, K7GNK3_PIG, GOSR2, TUBB4A, BCL9L, PHB2, RPP40,
ARL15, TNPO2, REL, AASDH, MIS18BP1, SOS1, NRDC, NME6, NR2C2, CSTB, JUP, CPNE1, FAM102A, ATPAF2, TRIM14, TWF1, UBL7, KIF7, CD109, CMIP, PTBP2, ZNF362, DHX35, MED12L, EIF1AY,
TESPA1, A0A287AZS3_PIG, RNF145, KLHDC10, NMT1, CDK10, GNAI1, CCDC93, CILK1, TOR1AIP1, SLC25A35, GNL3L, C1QTNF6, TSPAN13, APLF, GLUD1, SKIL, CHODL, HIGD1A, RALA, ATRN, CYRIA, PHF8, APH1B, FARSB,
RBM4B, PDIA4, HNRNPD, MTMR10, HCFC1R1, DLD, RPS6KC1, RBM22, NEO1, DUSP2, COP1, UTP23, ROBO1, NDUFS7, A0A5G2QSM7_PIG, TMEM259, FUCA1, KHNYN, SPAG5, RASSF8, PSMA2, ACBD3, ELP2, CDKN2B, AGPAT5,
POLR3GL, MLH1, CCDC14, LOC100524855, EI24, TBC1D2B, RINL, FBXO8, CH25H, ARL2, APH1A, ERBB4, MAML2, MRPL13, ARHGAP12, NPR1, ATXN3, FKBP10, WDR26, TVP23C, MAP4K1, CATSPER2, GBP2, IFRD1, GPANK1,
SGO2, AP4E1, LSG1, GARS1, CREB3, ZNF217, PCK1, MIR23B, RBSN, GRSF1, ACP2, ZBTB11, USF3, RARS1, MAP3K8, RETSAT, RNF2, GLA, PRM1, ACSS1, DCT, SMS, BRK1, CLPTM1, MICAL2,
HMGCS1, LOC110259162, ACER3, HIRA, CMTR2, A0A5G2QBT0_PIG, GYG1, RBAK, LOC100153366, PKIA, ICA1L, MED14, TMED5, PCBP4, PPHLN1, ITGB1, RIN3, HDAC6, BRD3, DAZAP1, TFG, ORC6, TEC, RACGAP1, TMEM128,
NAB2, AFF4, DUSP11, MAN1A1, ARSA, DAGLA, MIR1224, CPE, BMS1, DNAJC14, CERS2, GPBP1L1, ITGB7, CD80, RBM17, PHF2, VGLL3, TMEM141, SLC30A7, TMTC2, SPRY1, FURIN, TTC14, COQ5, FRMD4A,
RBM7, CDC14A, SRSF5, GRIFIN, MTF1, CHST11, COG7, C8orf82, GPR107, TP53BP1, VEZF1, PHACTR3, CDCA7L, TEP1, DOCK11, TMEM260, NAA16, SH3KBP1, ATP6V1E1, NONO, ALG3, RIDA, USP30, ADAM9, TGS1,
SUCLG1, DPP8, MRPL47, SLC37A4, RPS7, IREB2, LRP10, KDM5B, CNR2, CDH2, ZFP14, DECR1, MON2, CHPF2, TERF1, LOC100152710, TRIM39, MED23, SRC, PSMF1, PCNX4, SLC9A6, AAR2, GORASP2, SLC41A3,
PPM1F, MAPKAPK5, AFDN, DPYSL2, ARHGAP24, CLSTN1, ELMO2, NES, EIF4ENIF1, LOC100524999, SLCO3A1, RTN4R, GLIPR2, STAM, EXOSC6, HNRNPLL, NAMPT, JADE2, NIP7, TOMM20, LOC110257935, APAF1, TMED8, SUCO, CDC25B,
KMT2D, PTPRA, AEBP2, CYB5A, RCOR1, PCGF5, SS18L2, ORC5, KIF15, CSGALNACT2, ANKRD16, TNFRSF11A, NAAA, TCN2, TFB1M, NOL12, LPIN3, CD58, SETD7, COX17, NOC3L, ARHGAP25, GALNS, FZD4, RYBP,
SEC22C, NLRP12, DNASE1L1, OGFOD1, CHGA, RSRC2, SURF4, UFSP2, TMCO1, FYTTD1, CENPP, SLC3A2, NFKBIL1, ZNF24, STAG1, TMX4, HNRNPAB, HAND2, ZMYM2, GTPBP1, CTSO, DHRS7, TIPIN, ANAPC16, ELL,
PRIM1, SNX9, AP2A1, LRRC57, CNOT3, PTGIS, VIRMA, FCRLA, CBR4, FAM76A, ROCK1, SEC61B, TTYH3, CABLES1, I3LFU3_PIG, HIF1AN, PA2G4, PTPN1, SEC14L1, SNX1, TCP1, GPR155, CSTF3, C7orf25, CLEC14A,
CERS6, ARHGAP4, NGLY1, TMEM39A, RBM15, FZD7, MYLK, CEP85, PPARD, DCAF8, ATG4C, KAT7, NUP214, F1SCQ0_PIG, LACC1, EXOC6B, ADAMTS9, SPRYD7, IVD, DDHD1, CDK5RAP3, IQSEC1, SENP3, PDCL3, TM9SF4
